GOBP_LOCALIZATION_WITHIN_MEMBRANE
Homo sapiens, MSigDB 2026.2.Hs, GO biological process

localization within membrane

Exact source: GO:0051668

Members (705):
ABCA12, ABHD17A, ABI3, ACAP2, ACSL3, ACTB, ACTN2, ADAM10, ADAM22, ADORA1, AFDN, AGR2, AGRN, AKAP5, AKT1, AKT2, ALDH7A1, AMN, ANK1, ANK2, ANK3, ANKRD13C, ANKRD27, ANKRD50, ANO1,
ANXA13, AP2B1, AP2M1, AP3B1, AP3D1, AP4M1, APOE, APPL1, AQP11, AR, ARF1, ARF6, ARFGEF2, ARFRP1, ARHGAP1, ARHGAP44, ARHGAP8, ARHGEF16, ARL13A, ARL13B, ARL3, ARL4C, ARL5A, ARL5B, ARL5C,
ARL6, ARRB1, ATAD1, ATG3, ATP13A1, ATP1B1, ATP1B3, ATP2B4, ATP2C1, ATP6AP1, ATP9A, BAG4, BAG6, BBIP1, BBS1, BBS2, BCL2L1, BCS1L, BHLHE40-AS1, BID, BLOC1S6, BLTP1, BLZF1, BRAF, BSG,
C1QL2, C1QL3, C2CD5, CACNB2, CACNB3, CACNG2, CACNG3, CACNG4, CACNG5, CACNG7, CACNG8, CAMK2A, CAMK2B, CAMK2D, CAMK2G, CAMLG, CAPN10, CAPN3, CATSPERT, CAV1, CAV3, CCDC22, CCDC47, CCDC88A, CCDC93,
CD2, CD24, CD53, CD81, CDH1, CDH13, CDH2, CDK5, CEMIP, CEP19, CHM, CHML, CHMP4A, CHMP4B, CHP1, CIB1, CLIP3, CLN3, CLTC, CMTM6, CNIH3, CNPY4, CNST, COMMD1, COMMD10,
COMMD2, COMMD3, COMMD4, COMMD5, COMMD6, COMMD7, COMMD8, COMMD9, COX18, CPE, CPLX1, CRB3, CRIPT, CRK, CSK, CYP46A1, DAB2, DAG1, DEF6, DENND10, DENND1A, DENND1B, DENND1C, DENND4C, DLG1,
DLG2, DLG3, DLG4, DMTN, DNAJA3, DNAJC13, DPP10, DPP6, DSG1, DSG3, DUOXA1, DUOXA2, DVL1, DYNC1LI1, EFCAB7, EFR3A, EFR3B, EGFR, EHBP1, EHBP1L1, EHD1, EHD2, EHD3, EHD4, EIPR1,
EMC1, EMC10, EMC2, EMC3, EMC4, EMC6, EMC7, EMC8, EMC9, EMP2, ENSG00000283175, ENTR1, EPB41L3, EPHA2, EPHA3, EPHB2, EPS15, ERBB2, ERBB4, EXOC1, EXOC2, EXOC4, EXOC5, EXOC6, EXOC6B,
EXOC7, EXOC8, EZR, F11R, FCHO2, FERMT2, FGF13, FLNA, FLOT1, FLOT2, FNTA, FRMPD1, FXR1, FYB1, FYB2, FYN, FZD9, GABARAP, GAK, GAS6, GBP1, GDI1, GET1, GET3, GET4,
GGA1, GGA2, GGA3, GHSR, GIT1, GJD2-DT, GOLGA4, GOLGA7, GOLGA7B, GOLPH3, GOLPH3L, GOPC, GORASP1, GORASP2, GPC1, GPC2, GPC3, GPC4, GPC5, GPC6, GPER1, GPHN, GPR158, GPR179, GRIK2,
GRIN3B, GRIP1, GRIP2, GRIPAP1, GRK2, GRM5, GSN, HGS, HPCA, HPS6, HRAS, HSP90B1, HSPA5, HYCC1, HYCC2, ICMT, IFNG, IFT20, IFT27, IKBKB, INPP5F, INPP5K, INS, IQSEC2, ITGA3,
ITGA4, ITGAL, ITGAM, ITGB1, ITGB1BP1, ITGB2, ITGB3, ITGB7, JUP, KAT2A, KCNB1, KCNB2, KCNE1, KCNIP3, KCNIP4, KIF13A, KIF5B, KRT18, LAMA1, LAMB1, LAMC1, LAMTOR1, LARGE1, LAT, LDLRAP1,
LGALS13, LGALS3, LGI1, LHFPL4, LLGL1, LLGL2, LMNA, LMNB1, LMNB2, LMTK2, LRP1, LRP4, LRP6, LRRC15, LRRC4, LRRC7, LYPLA1, LYPLAL1, LZTFL1, MACF1, MADCAM1, MAGI2, MAIP1, MAL, MAP2K1,
MAP7, MESD, MEST, MIA2, MICALL1, MICALL2, MIEF1, MIEF2, MIR223, MMGT1, MMP14, MOAP1, MRAP, MRAP2, MTCH1, MTCH2, MTCL1, MTMR4, MTX1, MTX2, MTX3, MUSK, MYADM, MYO1C, MYO1D,
MYO1F, MYO5A, NACA, NACA2, NACA4P, NACAD, NAXE, NCF1, NCLN, NDC1, NDRG4, NECAB2, NECTIN3, NEGR1, NETO1, NETO2, NHERF1, NHERF2, NHERF4, NKD2, NLGN1, NLGN2, NMT1, NMT2, NOMO1,
NOMO2, NOMO3, NPC1, NPTX1, NRXN1, NRXN2, NSF, NSG1, NUMB, NUP155, NUP54, OGT, OLFM1, OPTN, OSBPL5, OXA1L, P2RY1, PACS1, PACS2, PACSIN1, PAK1, PALM, PALS1, PARD3, PDPK1,
PDZK1, PDZK1P1, PEX16, PEX19, PEX26, PEX3, PEX5, PGRMC1, PHAF1, PICALM, PICK1, PID1, PIGR, PIGW, PIK3CA, PIK3R1, PIKFYVE, PIP5K1A, PKDCC, PKP1, PKP2, PKP3, PLA2G3, PLA2G4E, PLEKHF1,
PLS1, POPDC1, PPFIA1, PPIL2, PPP1R9B, PPP2R5A, PRAM1, PREPL, PRKAA1, PRKACA, PRKCE, PRKCH, PRKCI, PRKCZ, PRKG2, PRKN, PRNP, PRPH2, PSAP, PTCH1, PTN, PTPN23, PTPN9, PTPRC, RAB10,
RAB11A, RAB11B, RAB11FIP2, RAB11FIP3, RAB11FIP4, RAB12, RAB13, RAB14, RAB17, RAB26, RAB29, RAB31, RAB32, RAB34, RAB35, RAB38, RAB3GAP1, RAB3GAP2, RAB3IP, RAB41, RAB5IF, RAB6A, RAB6B, RAB6C, RAB6D,
RAB7A, RAB8A, RAB8B, RABEP1, RABGEF1, RABGGTB, RAC1, RACK1, RALA, RAMP1, RAMP2, RAMP3, RANGRF, RAP1A, RAPSN, RDX, REEP1, RELN, RFTN1, RHOG, RHOQ, RILPL1, RILPL2, RN7SL1, RN7SL2,
RN7SL3, ROCK1, ROCK2, RRAGA, RRAGC, RSC1A1, RTP1, RTP2, RTP3, RTP4, RTP5, S100A10, SACM1L, SAMM50, SCN3B, SCP2, SCRIB, SDCBP, SEC16A, SEC23A, SEC61A1, SEC61A2, SEC61B, SEC61G, SEC62,
SEC63, SESN2, SFN, SGTA, SGTB, SH3GLB1, SH3PXD2B, SH3TC2, SHANK3, SHISA6, SHISA7, SIL1, SIRT6, SLC12A5, SLC30A1, SLC5A3, SLMAP, SMURF1, SNAP23, SNAP25-AS1, SNF8, SNX12, SNX17, SNX27, SNX3,
SNX30, SNX31, SNX4, SNX7, SORBS1, SORL1, SORT1, SPTBN1, SPTBN4, SQSTM1, SRP14, SRP19, SRP54, SRP68, SRP72, SRP9, SRPRA, SRPRB, SSH1, SSR1, SSR2, SSR3, SSR4, STAC, STAC2,
STAC3, STEAP2, STOM, STX12, STX16, STX1A, STX3, STX4, STX6, STX7, STX8, STXBP1, STXBP5, STXBP5L, SYNE3, SYS1, SYT1, TAOK2, TCAF1, TCAF2, TESC, TGFB1, THY1, TIMM22, TM9SF1,
TM9SF2, TM9SF3, TM9SF4, TMBIM1, TMCO1, TMED2, TMEM108, TMEM126A, TMEM147, TMEM150A, TMEM59, TMEM88, TNF, TNFAIP6, TNFRSF1A, TOMM20, TOMM22, TOMM40, TOMM5, TOMM6, TOMM7, TOMM70, TRAF6, TRAM1, TRAM1L1,
TRAM2, TRARG1, TREM2, TRIP11, TSPAN14, TSPAN15, TSPAN33, TSPAN5, TTC7A, TTC7B, TTC9-DT, UBL4A, USP17L2, VAMP2, VAMP4, VAMP5, VAMP7, VAMP8, VIL1, VPS13B, VPS26A, VPS26B, VPS26C, VPS29, VPS35,
VPS35L, VPS37A, VPS37B, VPS37C, VPS37D, VPS39, VPS4A, VPS50, VPS51, VPS52, VPS53, VPS54, VTI1A, VTI1B, VWC2, WASH3P, WASH6P, WASHC1, WASHC2C, WDR19, WDR24, WDR59, WDR72, WDR83OS, WIPF3,
WNK1, WNK3, WNK4, WNT3A, YIF1B, YJEFN3, ZDHHC1, ZDHHC11, ZDHHC11B, ZDHHC12, ZDHHC14, ZDHHC15, ZDHHC18, ZDHHC19, ZDHHC2, ZDHHC20, ZDHHC21, ZDHHC22, ZDHHC23, ZDHHC24, ZDHHC3, ZDHHC4, ZDHHC5, ZDHHC6, ZDHHC7,
ZDHHC8, ZDHHC9, ZFAND2B, ZFYVE27, ZMYND8
